# dextromethorphan

Organism: Homo sapiens
Source: Probes & Drugs

Targets (49):
- RAC2 (Rac family small GTPase 2): inhibitor
- ADRA1A (adrenoceptor alpha 1A): biochemical pActivity 5.36
- GRIN1 (glutamate ionotropic receptor NMDA type subunit 1): biochemical pActivity 5.78
- TAS2R1 (taste 2 receptor member 1): agonist
- SCN3A (sodium voltage-gated channel alpha subunit 3): biochemical pActivity 5.89
- KCNH2 (potassium voltage-gated channel subfamily H member 2): biochemical pActivity 4.67; cellular pActivity 4.89
- CHRNA3 (cholinergic receptor nicotinic alpha 3 subunit): cellular pActivity 4.96
- CYP2D26: biochemical pActivity 5.25
- CHRNB4 (cholinergic receptor nicotinic beta 4 subunit): cellular pActivity 4.96
- GRIN2C (glutamate ionotropic receptor NMDA type subunit 2C): blocker; biochemical pActivity 6.33
- MRGPRX2 (MAS related GPR family member X2): cellular pActivity 5.36
- CYP2D6 (cytochrome P450 family 2 subfamily D member 6 (gene/pseudogene)): biochemical pActivity 5.75
- GRIN3B (glutamate ionotropic receptor NMDA type subunit 3B): biochemical pActivity 5.78
- CHRNA7 (cholinergic receptor nicotinic alpha 7 subunit): antagonist
- CYBA (cytochrome b-245 alpha chain): inhibitor
- ADRA2A (adrenoceptor alpha 2A): biochemical pActivity 4.95
- ADRA2C (adrenoceptor alpha 2C): biochemical pActivity 4.96
- SLC22A1 (solute carrier family 22 member 1): cellular pActivity 4.9
- RAC1 (Rac family small GTPase 1): inhibitor
- CHRNB2 (cholinergic receptor nicotinic beta 2 subunit): antagonist
- CHRNA2 (cholinergic receptor nicotinic alpha 2 subunit): antagonist
- PGRMC1 (progesterone receptor membrane component 1): binding agent
- HTR2B (5-hydroxytryptamine receptor 2B): biochemical pActivity 5.24
- GRIN2A (glutamate ionotropic receptor NMDA type subunit 2A): biochemical pActivity 5.78
- CYP19A1 (cytochrome P450 family 19 subfamily A member 1): inhibitor
- TAS2R46 (taste 2 receptor member 46): cellular pActivity 4.51
- LMNA (lamin A/C): biochemical pActivity 7.15
- SLC6A4 (solute carrier family 6 member 4): inhibitor, modulator; biochemical pActivity 5.68; cellular pActivity 8.7
- GRIN2D (glutamate ionotropic receptor NMDA type subunit 2D): biochemical pActivity 5.78
- CYP2D3: biochemical pActivity 4.73
- SIGMAR1 (sigma receptor chaperone 1): agonist, modulator; biochemical pActivity 6.28; drug target
- PMP22 (peripheral myelin protein 22): biochemical pActivity 5.02
- SCN2A (sodium voltage-gated channel alpha subunit 2): biochemical pActivity 5.89
- NCF4 (neutrophil cytosolic factor 4): inhibitor
- CHRM1 (cholinergic receptor muscarinic 1): biochemical pActivity 5.08
- TSHR (thyroid stimulating hormone receptor): biochemical pActivity 8.2
- OPRK1 (opioid receptor kappa 1): agonist; biochemical pActivity 5.53
- GRIN3A (glutamate ionotropic receptor NMDA type subunit 3A): biochemical pActivity 5.78
- NCF2 (neutrophil cytosolic factor 2): inhibitor
- GRIN2B (glutamate ionotropic receptor NMDA type subunit 2B): biochemical pActivity 5.78
- HTR2A (5-hydroxytryptamine receptor 2A): biochemical pActivity 5.24
- OPRM1 (opioid receptor mu 1): agonist; biochemical pActivity 5.57
- OPRD1 (opioid receptor delta 1): agonist
- NCF1 (neutrophil cytosolic factor 1): inhibitor
- SLC6A2 (solute carrier family 6 member 2): inhibitor; biochemical pActivity 4.84
- CHRNA4 (cholinergic receptor nicotinic alpha 4 subunit): antagonist
- TACR1 (tachykinin receptor 1): biochemical pActivity 5.16
- SCN1A (sodium voltage-gated channel alpha subunit 1): biochemical pActivity 5.89
- CYBB (cytochrome b-245 beta chain): inhibitor
